EWS-FLI1 20517297 ChIP-Seq SK-N-MC Human
Homo sapiens, Enrichr library ChEA 2022

Study: PMID:20517297
Set type: target genes near binding peaks of a transcription factor in ChIP experiments
Resource: https://maayanlab.cloud/chea3/

Genes (470):
CP, INPP5B, POLR2K, PALLD, FZD2, IFT25, KCTD16, CHMP7, MEX3B, PFDN2, PWP1, KBTBD11, CYP11B2, POC5, CAMKK2, ZNF697, MYO1F, LRRCC1, ALG9, EPAS1, FAM186B, KCNMB2, NOTO, MYL12B, SHF,
ZFYVE16, ARSD, SDHAF1, COMMD9, CUX2, ATG2B, CRISPLD1, SENP2, UQCRB, IMMP2L, MSC, TLL1, SHROOM3, PTDSS1, AASS, MSX2, MYOM2, BHLHE22, MAFA, ZNF517, RAPH1, PRR11, SIPA1, SLC32A1, ARHGEF6,
BEND6, ACAP2, OLFML3, ITGB2, RSPO2, IL2RB, ALK, RNASE1, CCDC7, SPATC1, DPYSL2, DSCAM, TGFBI, TPCN2, NDRG1, SHE, INTS8, F2R, ATG16L2, ALDH5A1, COL14A1, KIF4B, ARC, ST3GAL1, SHISA7,
ZNF566, FAM13A, PPP3CC, TTC23, CDC42SE2, VPS13B, CANT1, CCDC50, SHOX2, BDKRB2, PI15, PRMT6, IL17A, MAN2B1, CRBN, ZNF572, PRDM14, ZFP41, ASH2L, LIG4, MGLL, CEP57, TNFRSF10B, MTSS1, EXD2,
CEP164, MDGA1, MRPL47, HARBI1, COL27A1, KIF12, SLC41A2, PHYHD1, TNKS, FAS, DAPK2, RGS22, JPH1, ADRA2C, EIF3E, PAK2, ALPL, CACNG7, CTLA4, ZNF395, MYO7B, PPIAL4G, ITGA4, GLUL, SPSB4,
GNG10, GSR, CYP20A1, AP3S2, CEBPB, TMEM79, TM4SF4, SBNO1, RBM47, GTF3C3, STARD3, IGSF10, IMPG2, EEFSEC, SPA17, PRKCA, S1PR5, MED4, PPM1A, ABCD4, FAM50B, FETUB, ZFYVE26, FLVCR2, PTHLH,
HTT, ADAMTS2, MRGPRD, RSPH6A, FBXO16, RNASE12, ICA1, LPIN1, BATF, PBK, LMBRD2, SVIL, TNFSF8, TMEM117, CPVL, SARDH, SGK3, EIF4E3, BCL6, ASTE1, SYNPO, DEFB110, GADL1, SPEG, WRN,
DLAT, TSEN15, ARX, OR6C75, TNC, HDAC9, SPRED2, ATP11A, SH3BP4, TSLIG3A, ST8SIA3, CSHL1, APAF1, KLHL38, FCHSD2, ZNF846, STK3, DECR1, CDV3, CLVS1, RBBP6, NMT1, LYZL4, AQP8, XKR6,
TACO1, CBX6, EML3, DNM1, GLI3, CHRNB3, EDDM3A, CRYBB2, TXNRD3, TOX4, STAT4, MOS, CALML4, TBC1D3B, RNF141, ABHD13, TM4SF19, CHRM3, TSGA13, COL19A1, VPS37D, ZNF717, NHERF1, XPO7, KLF10,
RELB, PGC, TMEM150C, RORA, CCDC13, PRDX6, KRT222, DNASE1L3, SEPSECS, ERLIN2, ZNF703, ST3GAL4, ASPH, SLC26A4, PARP11, TCHP, HS3ST4, ARL17B, ACOX1, DCAF4, CENPF, FLRT2, SERPINA12, CD84, AKAP8,
PNMA2, GSDMD, DNAJC10, GPR39, C2CD4B, USP13, RPS9, SNAP25, KHDC1, TSPYL5, RBM44, AGPAT3, ZNF365, ZHX2, CYP11B1, CPEB2, BASP1, NKX2-2, SLC30A8, TNIK, ZNF483, PRKDC, HMHB1, ZNF706, GHRHR,
TGFBR3, ETV6, KRTDAP, RAVER2, EYA1, YIPF1, GPR149, OR4A5, NDUFA3, SLA, NEDD1, APCDD1, RAB11FIP1, GOLGA6B, KRT8, DDAH1, MYC, SACK1D, NPM2, LRP1, GPIHBP1, HDHD2, TMEM47, TMEM174, EXOSC9,
PRUNE2, FAM156A, THAP5, KLHDC7A, PIAS1, ZNF648, NKX2-6, MRPL21, PDSS1, ANXA13, TRHR, NRG1, FXR1, ITGA11, GSDMC, CCDC47, XKR3, FBXL12, CTNND2, ABHD2, TMEM106A, TNP2, KRT3, MICALL1, PPP4R1,
NCSTN, LIMK1, CER1, FMNL1, ZNF829, NEU2, CASP3, ZHX1, GKN2, FRS2, PPP1R3B, TRIM35, RAB33B, PITX2, GJA3, ABTB2, MUC13, TSPAN2, SMYD2, CCL3, FABP5, BAG4, CHIC2, RGS16, RAD54B,
PPP1R12A, ZNF595, NCALD, MTUS1, LETM2, ANKRD50, CLDN23, UBE2Q2, PHF20L1, ETF1, PNOC, DENND1C, AGPAT5, UHMK1, NAA38, PLA2G4F, PEBP4, GLS2, SNTG1, HCN1, SP100, ZBTB32, DNAJC15, GJA4, TTC29,
SELPLG, STON1, DNAJC12, BRCA2, MICAL3, NEK5, LRRC15, FGF9, SH2D3A, NCOA2, GDF6, MRPL13, OCIAD1, GYG2, DNAH14, PEX26, GFM1, JUND, ADAM32, ANGPTL4, LOXL2, SIRPA, DDO, MRPS33, SLFNL1,
KDM4A, CRLS1, PDE4B, LRFN2, MATN2, PSKH2, TRAPPC9, SH3GLB2, HIVEP3, IL17F, TCTN1, PLAT, EPHB1, SOX17, MBD2, RBPMS, PAPSS1, MLF1, CYP2R1, SGCG, PTGS1, FER1L6, CDON, CCK, COX6A1,
SMARCA4, TRAF6, SPATA2, MDGA2, CTH, ENPP1, LYVE1, GTF2H1, NBR1, CHP2, GTF2A1L, VSTM1, KLHDC10, ZFP64, TMIGD1, ETFB, MTMR9, SLC26A3, MYO1D, BRF2, UROC1, CSTB, NIT1, ZSWIM2, TBC1D3,
KDM5B, NFIA, EIF4EBP3, SPG21, ATF2, BRMS1L, SLCO5A1, MIPOL1, MYO18B, GRAMD4, LGALS3BP, ZDHHC17, GPAA1, SLC9A8, DARS2, ADRB3, TPTE2, STMN4, SNAI2, PELI2
